r2 liminal central gray
Mus musculus (genes given as human orthologs), Harmonizome dataset Allen Brain Atlas Adult Mouse Brain Tissue Gene Expression Profiles

Set type: tissue
Association: gene-tissue associations by differential expression of gene across tissues
Measurement: gene expression by in situ hybridization

High expression (714):
ODAM COBLL1 STX17 SYCP2 SOX5 DPP7 GLB1 TADA2B GRK2 COX11 EVX1 TCN2 FEM1B RSPH14 SRSF9 SARAF TSPAN32 APMAP ATG2B BMP6 COL9A2 SPATA24 ZNF397 CEPT1 GLRA2
SDAD1 CHRNA7 FAM227A DBH CBFB JADE2 LOC728392 PCDHGA3 EMX2 COL11A2 GPX2 FNDC8 SV2A SPTSSA MROH9 DFFB KRT18 RABGAP1 MAST2 SLC35G2 SLC23A3 PNKP LRRC47 COX7B DNAJC25
SGO1 ATP13A2 ZFYVE16 PARN BOLA1 GABPB1 DISP1 ADPRM SNRPB2 NHLH2 DNAH14 OVGP1 FLII ONECUT1 UQCRFS1 CCDC181 LIPT2 TAB3 SIRAL2 ING3 ASB1 TNFSF13 AGR3 TMPRSS11A ZNF276
AP3M1 MINAR2 CLINT1 USP39 DSTYK BLOC1S1 CCDC89 NSG1 SLC28A3 TLN1 CRIP3 KPNB1 TCTA ZNF628 SHOC2 NOL7 EXOC4 TMED10 CYB561 WRAP53 RLN3 IFT43 C4orf17 CCT2 DMRTA1
DDX3X TC2N MYBPH C1QB VPS4B GPA33 ALKBH1 EYA2 PRKAR2A TYMP SACK1C PSMB6 FBXL19 MCRIP1 IFT22 FABP1 NAE1 TMEM87B BTBD7 GTF2E1 SLC6A2 TMEM61 ECI1 STX16 MEA1
FAN1 ISM1 AP1G1 NUP54 TMEM192 DSG2 TRMT112 IRX3 PCM1 RTL5 GARNL3 CHCHD1 UBA2 PKD2L1 LIPN SERAC1 VEGFB SPATA32 TSPAN33 GHRL SNAP29 SDHAF3 DNAI4 LRRC46 LIN28B
SPAG4 ALKBH5 CHUK CCDC138 IFT81 YIPF6 LOC101928761 ATRIP IGFBP2 RP2 SMG7 KLHL9 PREP WASHC5 APBA3 GOLGB1 CHCHD4 QNG1 CAND1 HNRNPA2B1 C20orf173 CA5A EGFLAM GMPPA KIF17
TMTC3 ZNF142 RPS16 EEF1A1 FKRP RAB7A CTSV EIF3K PLAC8 BCAM REL PTGR2 LAMB1 TYW3 USP29 PTK6 LEMD3 CA14 SMPDL3A TRMT2B PTPN23 ATP8B1 TMEM165 CDV3 DCAF11
AKR1B1 ANKS3 KLF6 FOXA3 RNF217 C4orf51 IFT70B TMEM212 NMNAT2 SAXO4 TRIM66 GABPA PBXIP1 GPALPP1 TBPL2 MUL1 ADD2 HDGFL3 FBXL2 C14orf119 EIF1AX GKAP1 TMEM204 SNTB1 SURF4
SF3B2 ISCA2 TGFBR2 BBS5 HEXA ZWINT TAFA5 CFLAR TECRL NAP1L3 RNF166 FAF2 ATG2A ZFX CRISP1 UCHL3 GRIP1 HCRTR1 PRPF40B ZNF235 TSKU NIPSNAP1 CPT1A ZEB1 SOSTDC1
TINAG TFF3 FBXO41 RAB34 KDM4D VAMP4 RBL2 CCDC158 HYOU1 MICALL2 GPATCH8 MTHFD2L NAGK OR4N5 CLPTM1 PM20D1 STARD4 SREBF2 NODAL ZNF180 TRAPPC8 ELAVL1 CD82 ALDH5A1 SC5D
CGREF1 HDAC3 CYP2S1 LAMC3 ZUP1 NUDT16L1 ATAD3A GTF2A1L KRT82 PIM2 RAB33B UTP3 CAB39L CASP9 TBC1D2 ZNF275 TAFAZZIN STXBP2 CCT7 EPM2A RRP15 CAPN15 CMA1 GNG5 PRKDC
COMTD1 KLHL38 SCAP INSIG1 AMT HDAC10 WIPI2 IGFALS MRPL35 OSGIN2 SRSF3 SNX30 CCT5 GCNT2 PJA1 VAMP3 EGFL8 NPLOC4 TEX9 MIEF1 NFRKB CLEC12B RAB3GAP2 CHID1 FAM181B
CRIPT RAB26 TMEM201 IGF1 ERMARD HADHB USP22 PYGM SS18 TMEM243 ACADL EMB FRMPD1 CREBL2 ACACA SLC16A6 CLEC5A PTCHD3 SKIC3 GSTO1 CHURC1 ADCY3 TRIM14 TM2D2 METTL15
SLC31A1 XRRA1 NUP153 INO80D HM13 HOXC9 WDR20 IGSF5 PSME3IP1 NDRG2 UBR4 PLIN2 ZNF329 TOB1 MGRN1 SDK1 IDH1 ELAPOR2 TMED3 DESI2 CPNE1 ADH1C PHYKPL RFXANK HSF5
ZFTRAF1 HMX1 CLDN1 USP7 FSTL5 GRK4 MFSD12 PAX7 LY6G5B RAC3 KCNK9 MID1 POLR3K DYNC2LI1 WFDC2 CRAMP1 ARHGEF15 RABEP1 RAB22A TCAIM MECP2 MGARP SERPINF1 RCN2 C2orf42
ELF3 DISP2 SRI UBE2L3 SUPT16H ZNF664 NELFB NOM1 ALDH1A3 CAND2 PALM2AKAP2 RTL4 FIBIN TM2D3 PRDM9 MAST4 PRKRA GALC ANKS1A CCDC97 SPA17 RHOA OR51A7 GAB1 TJP3
JAG2 MRGPRG NSD2 KLHL22 COG5 TMEM72 HIGD2A MAP4K2 SPAG6 OOEP RRAGA PALS2 SEC16A RPL35 IRF4 STK39 KCNE3 TMEM65 FAM216B LIN7C COPS6 LIG3 PGRMC2 CYP4F2 AEN
CD180 CHFR FRMPD4 HGS CDH13 SSR1 RGS13 CSGALNACT2 MAP4K4 MGAT4B SLC25A39 S100A9 MS4A5 SEMA3B OLFM2 SACK1D PSD DHX36 RBM14 IGDCC4 SELENON RUSF1 ZNRD2 NDC1 DMAC2L
RIT2 PCDHB1 MAEL TRIM24 GARIN5A DGKQ MSGN1 MAP3K2 RCL1 LYPD8 PPCS SNRPD3 RANBP1 IBTK PHOX2A SUPT4H1 SUSD2 CDH8 PABIR1 NSDHL OR6F1 OR5A1 ALDH4A1 TBATA AZIN2
NECAP1 MACO1 ATL3 PGPEP1L VCAM1 CLK2 PEX11G CCDC125 C20orf141 PALMD MAOA DDX21 TRAF7 UCK1 SNX32 KIAA1191 HIF1A RP1 RIDA CLU NEIL1 AZGP1 AMPD2 HGH1 RNF14
ZFP69 NPC2 KIF2A TPPP2 CIB1 PRSS21 NTSR2 DRAM1 NAT2 TM9SF4 TTC12 CFAP100 CCT4 GALNT2 IL10RB ARMCX5 URI1 TMX1 KLHL27 UGT1A6 AURKA PITPNM3 DMRTB1 GOT1L1 ZSCAN26
KDM2A CES4A ST8SIA4 MICB BPIFB2 LAMA5 MTRF1L LIN9 IGF2R CPNE5 TPD52 BBS1 CPEB2 ACY3 DECR2 PARP4 SPCS2 CPNE3 RIC8A RLIM MAVS ANKRD34A TANGO6 CHRAC1 TGS1
SCGN DVL1 EPGN PMEPA1 GNPDA2 TECR HSD17B12 NMNAT1 EBPL CACFD1 PRKAR1B BBOF1 CKAP4 SLCO6A1 XIAP STX7 MIA DCDC1 SAYSD1 AGAP3 SEC23A IRGQ KMT2A DDX5 RPL15
UNKL PEX11B MTERF3 NBAS DCUN1D5 METTL26 ST8SIA3 MKKS LAYN MYO1E MOCS2 C1orf50 ABCB8 NBR1 LRRC24 LMO1 FBXO33 ASB14 KANSL3 RNF103 BMP8A PEX26 TYSND1 TMEM225 FOXP4
CYP2C18 EIF2S2 DNAAF9 CLCN7 PBDC1 RBM12B DIP2C RAVER1 LARP4 STEAP4 FADS2 CA9 EBF3 DDX11 CLIC3 SMCO1 STX12 RGS17 TP53I13 SHKBP1 FLNA PLXNB2 PTDSS1 HDAC11 SH3GL1
SYN2 RANBP6 CEBPG COPRS NAPG SCTR ALOX12 SLC4A5 MSMO1 INSYN2A ASAH1 ZNF585A BTD RPL28 TMEM62 HUWE1 ESD PRODH2 MAP9 ASB5 SPX DPY19L1 RPS2 SLC2A1 PIF1
AGBL2 CLMB PDIA6 NDUFA7 TRAP1 CHMP6 RPS27A MRPL49 VLDLR CNOT9 POU2AF3 RIMOC1 ELOVL7 SPRY3 NT5C3B OR10Q1 ANXA7 DGKA MOB4 SLC39A9 CRAT VWA5B2 ZNF688 MRPS10 TBC1D9B
KIF22 ERO1A TOR1AIP1 PTPN14 BOD1L1 CISD1 THOC5 OCA2 WDR77 VPS35 RYR3 PSMB9 LAX1 DSC2

Low expression (477):
TTC8 IL2RB PPP1R9B PAN3 RAB27A CZIB INF2 ZDHHC4 GOLT1A EEFSEC MFAP2 PLA2G15 OR1I1 BCL2L11 CSNK2A1 PRSS23 GABRA5 AADAT KNG1 GTF2E2 DUOXA1 SMG5 ZNF623 FGD2 NFYB
TMA16 SUSD6 CDC20 KRT1 RARS1 VPS37C VRK2 SPMIP3 ERN1 SORT1 ZCCHC24 PACRGL ZNF148 ATP6V0C IL36B C19orf25 ICAM2 PAH ZPR1 AP5M1 RPS6KB1 COL12A1 CDH19 CBX2 FEM1A
ILKAP POLR3H CDK19 MDFIC APPBP2 SMC4 DERL2 KIF2C PPM1D CXCL13 PFAS RHEBL1 RASL10A LPAR4 SSTR4 MTX1 ECSIT MIOS ZMAT5 TEX55 ITGAM GPR152 CCR5 SIRT5 EPN2
GET3 ICOS AREG EIF2AK3 PARP9 NCAPH SPMIP5 EIF4EBP2 PP2D1 MBNL2 OMA1 FBXO47 LAP3 TOR1B MPZL2 NATD1 ZDHHC6 GRHL1 ISY1-RAB43 CD5 CCDC77 CCDC154 CCHCR1 SH2D4B SPTBN4
GPR155 MED25 LDLRAP1 TNXB HSD17B1 POU4F2 CRABP2 BCL7C CEP290 RBM4B RNPC3 TBPL1 EXTL3 POLR2H KCTD19 ILF2 SCAMP2 FANCD2 VSX1 TRPC6 LCOR RAD54B GDF6 PELI1 EPC2
ANGPT2 PHF23 ST14 DNAJC5G ZBTB35 SEPTIN1 SLITRK5 NADSYN1 RBM22 DOCK4 ORC5 C5orf52 TSGA10IP PHKG1 TMEM174 A1CF TWF1 POLE3 HTRA4 SOWAHD SHISA4 EHBP1 OPRD1 SNX3 AGPAT5
NPAS4 SLC9A1 SSRP1 PLXNC1 HEYL GSC MRPL12 UBA7 TRH TCAP DHRS11 ZSWIM1 CLCA1 SBNO2 SYT5 BTBD2 PRKAG2 EVPL MICAL1 SDHAF2 LAMC1 RNPS1 DLG1 OR4B1 TIPIN
NUMB CNGA1 RP1L1 HSD3B7 ARHGEF25 HOOK2 SLC41A1 PELI3 ERBB2 ACOT12 GPR20 COL7A1 RNF40 UBE2I MAP7 NAB1 AQP7 HOXC12 DOK3 SMC5 TMEM144 ZPLD1 CLCA2 ZNF426 BTBD3
MAIP1 ARG1 CDC42EP1 EMG1 TEP1 ANKRD2 SPIRE1 PFN3 RNF2 COX10 CIMIP5 MYL9 CDH1 NUDT13 UPK3BL1 TLR6 UNG DPYS SLC25A41 KLHL10 CCR10 MSTN MEAF6 TSPAN14 NOL11
PRKCH SLC12A4 UTP6 ZFAND5 CPSF3 THBD WFS1 INMT GPR150 ESRP1 TRMT10C USP42 TXNL4B NCS1 RSPO4 SLC38A11 SEMA6B NUTF2 HSPB1 CRTC2 TASOR NEURL3 TNFRSF25 ZDHHC13 METAP2
OTUD6A G6PC2 FAHD1 NMD3 GLP2R JMJD1C GPR34 B4GALT3 ESRP2 GUCD1 ZNF346 SYNGR4 TOR1A CLIP4 NFU1 TAP1 INTS7 ATAD2 ARFIP2 PLEKHG5 GDF2 RLBP1 HHIPL2 ZFP41 STC1
MBNL3 MRGPRX1 RPUSD1 BET1L SKP1 EP400 FGL2 UNC45A FZD1 HIVEP2 PPP1R3F FAM178B ACSM3 NHP2 SYCN OXGR1 LIPG ZNF32 PRMT2IP EML4 LOXL4 HORMAD2 ZNF22 SGCE CCNE1
ARHGDIA FAM180A CINP DCTPP1 NOL3 RFX7 USP43 P2RY12 NOP9 CREM NDUFB7 MFAP5 OPN4 INO80 RAC2 CHST6 SERPINA1 ERO1B NCOA2 LNX2 MRPS21 CIZ1 PRR3 MEDAG LTF
SYNJ1 CRYZ DHTKD1 EXTL1 SMC2 SAA2-SAA4 ACTN4 FBXO46 PCSK2 CGRRF1 TIAM2 CD4 PFDN1 SLC44A3 STN1 PROZ NANP SLC35E2B LPAR3 UBL7 PLEKHF1 METRNL CRISP2 TCEAL7 OR8H1
HARS2 IKZF1 CSAD SLA2 TMEM100 GTF2F2 ETS2 PDE6A TMEM17 SNED1 FBN2 TKTL1 MAN1C1 FAM174C YIPF4 CDK2 CD302 DDIT4 USF3 AVPI1 ACR FGG PPP1R7 ATP6V1D RETREG1
TCL1A TMEM121B NARS2 OR52B2 CHST4 POLM TPP1 SLC6A6 PPFIA3 EIF3B RALY SLC30A1 NOC2L METTL22 FGFR4 HBS1L PPP2R5B CD300E SYNJ2 HTRA1 TBX6 SGCA PPIL4 CCNC RBM39
FBP1 C5AR1 VILL ITGB3BP MTERF4 EIF6 HS2ST1 TSLIG3C LY6D DMRT1 OAZ3 THEM5 C6orf15 UQCC4 RGS7 EGFL6 CRY2 GSTA3 GSX2 RGS14 HTRA3 F2RL1 ELP4 TMUB1 FAM131A
AADAC SLCO4A1 MCM5 WNK2 MUTYH FGF5 ADCY2 SGK2 APOBEC3B NRROS B4GALT6 ZFYVE19 AP5S1 RNASEH2B DHX32 HIGD1C SPATA9 MFAP3 TIMMDC1 DMRT3 GALR3 KRIT1 C14orf39 REEP4 FGL1
BAZ1B TIA1 NETO2 CTPS2 ORC6 HOXC8 PCDHGB5 TSLIG3A MTO1 SLC68A1 FAM78A GRXCR1 UHRF1 GALNT16 IL18BP ZNF706 ZNF729 DNAJC8 EFNA3 ALKBH6 PIP4K2A EFCAB5 DNAAF5 CRLF1 SMPD4
FBXO32 INPP5B
